GO term: esophagus smooth muscle contraction
Species: Danio rerio
Database: Gene Ontology annotations
Description: A process in which force is generated within smooth muscle tissue, resulting in a change in muscle geometry. This process occurs in the esophagus. Force generation involves a chemo-mechanical energy conversion step that is carried out by the actin/myosin complex activity, which generates force through ATP hydrolysis. The esophagus is the muscular membranous segment between the pharynx and the stomach in the upper gastrointestinal tract.
Identifier: GO:0014846
Parent terms: is a gastro-intestinal system smooth muscle contraction
Aspect: biological process
Evidence codes: IEA electronic annotation

Genes annotated directly (2):
- sulf2a (sulfatase 2a): involved in, IEA
- sulf2b (sulfatase 2b): involved in, IEA
